# LITHIUM CATION

Organism: Homo sapiens
Source: Harmonizome dataset DGIdb Drug Targets 2026
Set type: drug
Association: protein-drug associations by data aggregation and curation
Measurement: association by data aggregation

Genes (42):
GADL1, FAM177A1, OR52E2, OR52J3, GRAMD1B, INPP1, LMO2, FAM178B, MYO1H, CRY1, FKBP5, CREB1, ADCY1, ADCY2, IMPA1, CACNG2, ASIC2, NTS, SH2B1, RABEP1, TNFRSF1B, SST, TPH1, GNRH1, EPHX2,
CAMK2G, HSPA4, BCR, FAS, MPO, GFAP, IL1B, NTRK2, MYC, MAPK14, BDNF, HTR1B, GSK3B, ABCB1, HTR2A, DRD2, NFE2L2

Link: https://dgidb.org/results?searchType=drug&searchTerms=LITHIUM CATION
